Circadian clock system
Mus musculus, PANTHER Pathway, Enrichment Map gene sets

Identifier: P00015
Note: members projected from human orthologs

Genes (8):
- Bmal1 (basic helix-loop-helix ARNT like 1)
- Clock (clock circadian regulator)
- Cry1 (cryptochrome circadian regulator 1)
- Cry2 (cryptochrome circadian regulator 2)
- Csnk1d (casein kinase 1, delta)
- Csnk1e (casein kinase 1, epsilon)
- Per1 (period circadian clock 1)
- Per3 (period circadian clock 3)
